GO term: snoRNA binding
Species: Candida dubliniensis CD36
Database: Gene Ontology annotations
Description: Binding to a small nucleolar RNA.
Identifier: GO:0030515
Parent terms: is a RNA binding
Aspect: molecular function
Evidence codes: IEA electronic annotation

Genes annotated directly: enables, IEA (5):
- BUD21 (Bud21p)
- CD36_10210 (snoRNA-binding rRNA-processing protein)
- NOP10 (snoRNP complex protein)
- NOP5 (RNA-processing protein)
- SIK1 (snoRNP complex protein)
